Compound: vanillin
Species: Homo sapiens
Database: DSigDB
Evidence: ChEMBL activity

Targets (1):
- ALDH1A1 (aldehyde dehydrogenase 1 family member A1): Potency 25118.9 nM; Potency 14125.4 nM
